# positive regulation of protein kinase activity (GO:0045860)

Organism: Caenorhabditis elegans
Source: WormEnrichr library Coexpression Predicted GO Biological Process 2018
Set type: genes predicted for the term from their co-expression with genes already linked to it

Genes (161):
gpb-1, cls-3, efn-4, vav-1, cdh-4, gei-4, unc-51, syg-1, rpm-1, spc-1, vab-3, unc-44, ogt-1, egl-27, dep-1, unc-70, dpy-22, sma-1, dlg-1, epg-7, hmr-1, mel-11, afd-1, clec-78, pop-1,
nab-1, lgl-1, cnt-2, let-19, magi-1, pac-1, hlb-1, ceh-6, rhgf-2, spat-3, pha-4, egl-30, ajm-1, lat-1, csk-1, cbp-1, jac-1, cdh-3, lrp-2, sor-1, ptp-3, zag-1, syd-2, sdn-1, gid-2,
unc-33, sup-37, lrk-1, jmjd-3.1, ceh-20, ddr-1, nsy-1, sam-10, plx-2, unc-53, mig-10, chd-3, mtm-3, hbl-1, zfp-1, plx-1, rbc-1, ptrn-1, F47G4.4, pqn-80, let-413, hmp-1, cfz-2, mig-15, smk-1,
hda-4, sdc-3, unc-16, sma-9, shn-1, gap-2, bet-1, ten-1, aat-3, unc-2, crb-1, mab-20, toca-1, pkn-1, rin-1, dgn-1, lin-17, fmi-1, coh-1, grdn-1, sax-3, unc-5, ksr-1, dpy-27, daf-3,
egl-46, daf-1, dpy-23, myrf-2, cfi-1, hst-3.2, sec-16A.2, mrck-1, ldb-1, syg-2, mapk-15, mec-8, ark-1, apa-2, syd-1, mbk-2, lin-10, zfh-2, dys-1, unc-73, lrch-1, lin-59, C24A8.6, sur-2, ceh-44,
atg-2, snx-27, F14B4.1, bug-1, cam-1, ccep-290, madd-2, src-1, unc-40, rgs-1, elks-1, vab-1, ced-11, let-526, alg-1, dsh-1, unc-34, sax-7, lin-66, zoo-1, ttx-1, pros-1, set-16, unc-26, aex-3,
sup-26, snf-1, che-3, ssl-1, ebax-1, eya-1, olrn-1, wnk-1, daf-19, tol-1, unc-84
